L-glutamine catabolic process
Xenopus tropicalis, Gene Ontology annotations

The chemical reactions and pathways resulting in the breakdown of L-glutamine.

Identifier: GO:0006543
Synonyms: glutamine breakdown; glutamine catabolism; glutamine degradation
Parent terms: is a L-glutamine metabolic process; is a amino acid catabolic process; is a proteinogenic amino acid catabolic process
Aspect: biological process
Evidence codes: IBA biological aspect of ancestor

Genes annotated directly (2):
- gls (glutaminase): involved in, IBA
- gls2 (glutaminase 2): involved in, IBA
